Set: tfiid
Species: Homo sapiens
Database: Harmonizome dataset GeneRIF Biological Term Annotations
Set type: biological term
Association: gene-biological term associations from literature-supported statements describing functions of genes
Measurement: association by literature curation

Genes (26):
- ANK1 (ankyrin 1)
- BTAF1 (B-TFIID TATA-box binding protein associated factor 1)
- BTF3 (basic transcription factor 3)
- CCNA2 (cyclin A2)
- CCND1 (cyclin D1)
- CLOCK (clock circadian regulator)
- H3-4 (H3.4 histone, cluster member)
- KAT2A (lysine acetyltransferase 2A)
- MED1 (mediator complex subunit 1)
- MED26 (mediator complex subunit 26)
- SUMO1 (small ubiquitin like modifier 1)
- SUPT3H (SPT3 homolog, SAGA and STAGA complex component)
- TAF1 (TATA-box binding protein associated factor 1)
- TAF12 (TATA-box binding protein associated factor 12)
- TAF3 (TATA-box binding protein associated factor 3)
- TAF4 (TATA-box binding protein associated factor 4)
- TAF4B (TATA-box binding protein associated factor 4b)
- TAF5 (TATA-box binding protein associated factor 5)
- TAF6 (TATA-box binding protein associated factor 6)
- TAF7 (TATA-box binding protein associated factor 7)
- TAF9 (TATA-box binding protein associated factor 9)
- TAF9B (TATA-box binding protein associated factor 9b)
- TBP (TATA-box binding protein)
- TFRC (transferrin receptor)
- THRAP3 (thyroid hormone receptor associated protein 3)
- TP53 (tumor protein p53)
